Organism: Homo sapiens
Source: Harmonizome dataset HMDB Metabolites of Enzymes
Set type: metabolite
Association: protein-metabolite associations by manual literature curation
Measurement: association by literature curation

Genes (34):
APOA1 APOA4 APOA5 APOB APOC3 APOE CD36 CEL CES1 CETP CPT1A CPT1B CPT2 DGAT1 DGAT2 LIPA LIPC LIPE LIPF LIPG LPL MGLL MOGAT1 MOGAT2 MOGAT3
MTTP P4HB PLB1 PNLIP PNLIPRP1 PNLIPRP2 PNPLA3 PNPLA4 SLC27A1

Set: TG(18:1(11Z)/o-18:0/20:1(11Z))
Link: http://www.hmdb.ca/metabolites/HMDB49683
